# lymphatic system disease

Organism: Rattus norvegicus
Source: Alliance of Genome Resources disease annotations
Further genes annotated only to more specific terms: 577
Evidence codes: IEA electronic annotation; IEP expression pattern; IMP mutant phenotype

An immune system disease that is located in the lymphatic system.

Associated genes (133):
- Skp2 (S-phase kinase associated protein 2): marker via orthology, IEA based on SKP2 (Hsa)
- Vegfc (vascular endothelial growth factor C): marker via orthology, IEA based on VEGFC (Hsa)
- Timp3 (TIMP metallopeptidase inhibitor 3): marker via orthology, IEA based on TIMP3 (Hsa)
- Pik3cb (phosphatidylinositol-4,5-bisphosphate 3-kinase, catalytic subunit beta): marker via orthology, IEA based on PIK3CB (Hsa)
- Erbb4 (erb-b2 receptor tyrosine kinase 4): marker via orthology, IEA based on ERBB4 (Hsa)
- Pparg (peroxisome proliferator-activated receptor gamma): marker via orthology, IEA based on PPARG (Hsa)
- Ctnnb1 (catenin beta 1): marker via orthology, IEA based on CTNNB1 (Hsa)
- Muc1 (mucin 1, cell surface associated): marker via orthology, IEA based on MUC1 (Hsa)
- Birc5 (baculoviral IAP repeat-containing 5): marker via orthology, IEA based on BIRC5 (Hsa)
- Dnmt3b (DNA methyltransferase 3 beta): marker via orthology, IEA based on DNMT3B (Hsa)
- Mir152 (microRNA 152): marker via orthology, IEA based on MIR152 (Hsa)
- Wrap53 (WD repeat containing, antisense to TP53): marker via orthology, IEA based on WRAP53 (Hsa)
- Pbp2 (phosphatidylethanolamine binding protein 2): marker via orthology, IEA based on PEBP1 (Hsa)
- Sod2 (superoxide dismutase 2): marker via orthology, IEA based on SOD2 (Hsa)
- Ca9 (carbonic anhydrase 9): marker via orthology, IEA based on CA9 (Hsa)
- Il13 (interleukin 13): marker via orthology, IEA based on IL13 (Hsa)
- Bag1 (BAG cochaperone 1): marker via orthology, IEA based on BAG1 (Hsa)
- Stk11 (serine/threonine kinase 11): marker via orthology, IEA based on STK11 (Hsa)
- Ctnna1 (catenin alpha 1): marker via orthology, IEA based on CTNNA1 (Hsa)
- Mir30a (microRNA 30a): marker via orthology, IEA based on MIR30A (Hsa)
- Pebp1 (phosphatidylethanolamine binding protein 1): marker via orthology, IEA based on PEBP1 (Hsa)
- Aicda (activation-induced cytidine deaminase): marker via orthology, IEA based on AICDA (Hsa)
- Icam1 (intercellular adhesion molecule 1): marker via orthology, IEA based on ICAM1 (Hsa)
- Pdgfb (platelet derived growth factor subunit B): marker via orthology, IEA based on PDGFB (Hsa)
- Mta1 (metastasis associated 1): marker via orthology, IEA based on MTA1 (Hsa)
- Ccr5 (C-C motif chemokine receptor 5): marker via orthology, IEA based on CCR5 (Hsa)
- Csf1r (colony stimulating factor 1 receptor): marker via orthology, IEA based on CSF1R (Hsa)
- Arhgap5 (Rho GTPase activating protein 5): marker via orthology, IEA based on ARHGAP5 (Hsa)
- Cav1 (caveolin 1): marker via orthology, IEA based on CAV1 (Hsa)
- Sox2 (SRY-box transcription factor 2): marker via orthology, IEA based on SOX2 (Hsa)
- Epha2 (Eph receptor A2): marker via orthology, IEA based on EPHA2 (Hsa)
- Cd40 (CD40 molecule): implicated via orthology, IEA based on CD40 (Hsa)
- Bik (BCL2-interacting killer): implicated via orthology, IEA based on BIK (Hsa)
- Iqsec1 (IQ motif and Sec7 domain ArfGEF 1): marker via orthology, IEA based on IQSEC1 (Hsa)
- Mir125a (microRNA 125a): marker via orthology, IEA based on MIR125A (Hsa)
- Fas (Fas cell surface death receptor): implicated via orthology, IEA based on FAS (Hsa)
- Ebag9 (estrogen receptor binding site associated antigen 9): marker via orthology, IEA based on EBAG9 (Hsa)
- Ttr (transthyretin): marker via orthology, IEA based on TTR (Hsa)
- Cdkn1b (cyclin-dependent kinase inhibitor 1B): marker via orthology, IEA based on CDKN1B (Hsa)
- Ptger2 (prostaglandin E receptor 2): marker via orthology, IEA based on PTGER2 (Hsa)
- Tsc2 (TSC complex subunit 2): marker via orthology, IEA based on TSC2 (Hsa)
- Vegfa (vascular endothelial growth factor A): marker via orthology, IEA based on VEGFA (Hsa)
- Pou5f1 (POU class 5 homeobox 1): marker via orthology, IEA based on POU5F1 (Hsa)
- Pik3ca (phosphatidylinositol-4,5-bisphosphate 3-kinase, catalytic subunit alpha): marker via orthology, IEA based on PIK3CA (Hsa)
- Comt (catechol-O-methyltransferase): implicated via orthology, IEA based on COMT (Hsa)
- Ier2 (immediate early response 2): implicated, IMP PMID:22120713
- Nme2 (NME/NM23 nucleoside diphosphate kinase 2): marker via orthology, IEA based on NME2 (Hsa)
- Barhl2 (BarH-like homeobox 2): marker via orthology, IEA based on BARHL2 (Hsa)
- Mmp9 (matrix metallopeptidase 9): marker via orthology, IEA based on MMP9 (Hsa)
- Slc7a5 (solute carrier family 7 member 5): marker via orthology, IEA based on SLC7A5 (Hsa)
- Ogg1 (8-oxoguanine DNA glycosylase): implicated via orthology, IEA based on OGG1 (Hsa)
- Rhoa (ras homolog family member A): marker via orthology, IEA based on RHOA (Hsa)
- Ackr1 (atypical chemokine receptor 1 (Duffy blood group)): marker via orthology, IEA based on ACKR1 (Hsa)
- Fgfr2 (fibroblast growth factor receptor 2): implicated via orthology, IEA based on FGFR2 (Hsa)
- Nos3 (nitric oxide synthase 3): implicated via orthology, IEA based on NOS3 (Hsa)
- Ehmt2 (euchromatic histone lysine methyltransferase 2): marker via orthology, IEA based on EHMT2 (Hsa)
- Brd7 (bromodomain containing 7): marker via orthology, IEA based on BRD7 (Hsa)
- Cycs-ps9 (cytochrome c, somatic, pseudogene 9): implicated via orthology, IEA based on CYCS (Hsa)
- Ephb4 (EPH receptor B4): implicated via orthology, IEA based on ephb4a (Dre)
- Smo (smoothened, frizzled class receptor): marker via orthology, IEA based on SMO (Hsa)
- Clptm1l (CLPTM1-like): marker via orthology, IEA based on CLPTM1L (Hsa)
- Mmp2 (matrix metallopeptidase 2): marker via orthology, IEA based on MMP2 (Hsa)
- Cxcl12 (C-X-C motif chemokine ligand 12): marker via orthology, IEA based on CXCL12 (Hsa)
- Bambi (BMP and activin membrane-bound inhibitor): marker via orthology, IEA based on BAMBI (Hsa)
- Timp1 (TIMP metallopeptidase inhibitor 1): marker via orthology, IEA based on TIMP1 (Hsa)
- Rbm10 (RNA binding motif protein 10): implicated via orthology, IEA based on RBM10 (Hsa)
- Tymp (thymidine phosphorylase): marker via orthology, IEA based on TYMP (Hsa)
- Msh2 (mutS homolog 2): marker via orthology, IEA based on MSH2 (Hsa)
- Btk (Bruton tyrosine kinase): marker via orthology, IEA based on BTK (Hsa)
- Timp4 (TIMP metallopeptidase inhibitor 4): marker via orthology, IEA based on TIMP4 (Hsa)
- Mir155 (microRNA 155): marker via orthology, IEA based on MIR155 (Hsa)
- Ddr2 (discoidin domain receptor tyrosine kinase 2): implicated via orthology, IEA based on DDR2 (Hsa)
- Cdh1 (cadherin 1): marker via orthology, IEA based on CDH1 (Hsa)
- Axl (Axl receptor tyrosine kinase): marker via orthology, IEA based on AXL (Hsa)
- Bsg (basigin): marker via orthology, IEA based on BSG (Hsa)
- Nme1 (NME/NM23 nucleoside diphosphate kinase 1): marker via orthology, IEA based on NME1 (Hsa)
- Itgb1 (integrin subunit beta 1): marker via orthology, IEA based on ITGB1 (Hsa)
- Ret (ret proto-oncogene): marker via orthology, IEA based on RET (Hsa)
- Tert (telomerase reverse transcriptase): marker via orthology, IEA based on TERT (Hsa)
- Ptk2 (protein tyrosine kinase 2): marker via orthology, IEA based on PTK2 (Hsa)
- Cbl (Cbl proto-oncogene): marker via orthology, IEA based on CBL (Hsa)
- Ddr1 (discoidin domain receptor tyrosine kinase 1): marker via orthology, IEA based on DDR1 (Hsa)
- Asxl1 (ASXL transcriptional regulator 1): marker via orthology, IEA based on ASXL1 (Hsa)
- Cycsl2 (cytochrome c, somatic like 2): implicated via orthology, IEA based on CYCS (Hsa)
- Cdkn1a (cyclin-dependent kinase inhibitor 1A): marker via orthology, IEA based on CDKN1A (Hsa)
- Ccnd2 (cyclin D2): marker via orthology, IEA based on CCND2 (Hsa)
- Lamc2 (laminin subunit gamma 2): marker via orthology, IEA based on LAMC2 (Hsa)
- Pagr1 (Paxip1-associated glutamate-rich protein 1): marker via orthology, IEA based on PAGR1 (Hsa)
- Mir187 (microRNA 187): marker via orthology, IEA based on MIR187 (Hsa)
- Rictor (RPTOR independent companion of MTOR, complex 2): marker via orthology, IEA based on RICTOR (Hsa)
- Crp (C-reactive protein): implicated via orthology, IEA based on CRP (Hsa)
- Fgf1 (fibroblast growth factor 1): marker via orthology, IEA based on FGF1 (Hsa)
- Socs2 (suppressor of cytokine signaling 2): marker via orthology, IEA based on SOCS2 (Hsa)
- Cblb (Cbl proto-oncogene B): marker via orthology, IEA based on CBLB (Hsa)
- Cd44 (CD44 molecule): implicated via orthology, IEA based on CD44 (Hsa)
- Tlr4 (toll-like receptor 4): marker via orthology, IEA based on TLR4 (Hsa)
- Runx1 (RUNX family transcription factor 1): marker via orthology, IEA based on RUNX1 (Hsa)
- Mir224 (microRNA 224): marker via orthology, IEA based on MIR224 (Hsa)
- Erbb3 (erb-b2 receptor tyrosine kinase 3): marker via orthology, IEA based on ERBB3 (Hsa)
- Pdpk1 (3-phosphoinositide dependent protein kinase-1): marker via orthology, IEA based on PDPK1 (Hsa)
- Pdgfa (platelet derived growth factor subunit A): marker via orthology, IEA based on PDGFA (Hsa)
- Abca13 (ATP binding cassette subfamily A member 13): implicated via orthology, IEA based on ABCA13 (Hsa)
- Kmt2d (lysine methyltransferase 2D): marker via orthology, IEA based on KMT2D (Hsa)
- Pten (phosphatase and tensin homolog): marker via orthology, IEA based on PTEN (Hsa)
- Foxa1 (forkhead box A1): marker via orthology, IEA based on FOXA1 (Hsa)
- Hmgb1 (high mobility group box 1): marker, IEP PMID:20616616
- Muc5ac (mucin 5AC, oligomeric mucus/gel-forming): marker via orthology, IEA based on MUC5AC (Hsa)
- Tp53 (tumor protein p53): implicated via orthology, IEA based on TP53 (Hsa)
- Sncg (synuclein, gamma): marker via orthology, IEA based on SNCG (Hsa)
- Ptgs2 (prostaglandin-endoperoxide synthase 2): marker via orthology, IEA based on PTGS2 (Hsa)
- Prex1 (phosphatidylinositol-3,4,5-trisphosphate-dependent Rac exchange factor 1): implicated via orthology, IEA based on PREX1 (Hsa)
- Bcl2 (BCL2, apoptosis regulator): marker via orthology, IEA based on BCL2 (Hsa)
- Nme2-ps1 (NME/NM23 nucleoside diphosphate kinase 2, pseudogene 1): marker via orthology, IEA based on NME2 (Hsa)
- Mir196a2 (microRNA 196a-2): implicated via orthology, IEA based on MIR196A2 (Hsa)
- Mmp3 (matrix metallopeptidase 3): implicated via orthology, IEA based on MMP3 (Hsa)
- Clu (clusterin): implicated via orthology, IEA based on CLU (Hsa)
- Lgmn (legumain): implicated via orthology, IEA based on Lgmn (Mmu)
- Rela (RELA proto-oncogene, NF-kB subunit): marker via orthology, IEA based on RELA (Hsa)
- Pdpn (podoplanin): marker via orthology, IEA based on PDPN (Hsa)
- Socs3 (suppressor of cytokine signaling 3): marker via orthology, IEA based on SOCS3 (Hsa)
- Adgrb1 (adhesion G protein-coupled receptor B1): marker via orthology, IEA based on ADGRB1 (Hsa)
- Cxcr4 (C-X-C motif chemokine receptor 4): marker via orthology, IEA based on CXCR4 (Hsa)
- Ptpn13 (protein tyrosine phosphatase, non-receptor type 13): marker via orthology, IEA based on PTPN13 (Hsa)
- Cycs (cytochrome c, somatic): implicated via orthology, IEA based on CYCS (Hsa)
- Gpx3 (glutathione peroxidase 3): implicated via orthology, IEA based on GPX3 (Hsa)
- Il18 (interleukin 18): marker via orthology, IEA based on IL18 (Hsa)
- Erbb2 (erb-b2 receptor tyrosine kinase 2): marker via orthology, IEA based on ERBB2 (Hsa)
- Adam28 (ADAM metallopeptidase domain 28): implicated via orthology, IEA based on ADAM28 (Hsa)
- Ccne1 (cyclin E1): marker via orthology, IEA based on CCNE1 (Hsa)
- Vegfd (vascular endothelial growth factor D): marker via orthology, IEA based on VEGFD (Hsa)
- Smad4 (SMAD family member 4): marker via orthology, IEA based on SMAD4 (Hsa)
- Casp9 (caspase 9): implicated via orthology, IEA based on CASP9 (Hsa)
- St14 (ST14 transmembrane serine protease matriptase): marker via orthology, IEA based on ST14 (Hsa)

Identifier: DOID:75
Synonyms: disease of lympoid system; disorder of lymphatic system; disorder of lymph node and lymphatics; disorder of lymphoid system; lymphangiopathy; lymphatic disease
Parent terms: is a immune system disease; is a Hemic and Lymphatic Diseases
Child terms with annotated genes: lymphatic system cancer (334); Hennekam syndrome (3); lymphoproliferative syndrome (466); filariasis (3); splenic disease (59); histiocytosis (21); lymphedema (22); thymus gland disease (3); Lymphatic Abnormalities (37); Lymphangiectasis (3); lymph node disease (36)
